PMC7755774-JCLA-34-e23558-s001.doc-0-NEK8 NEK8
Homo sapiens, Enrichr library Rummagene kinases

Study: PMC7755774
Set type: gene sets mined from supplementary tables of open-access papers
Resource: https://rummagene.com/

Genes (23):
- NPHP1 (nephrocystin 1)
- NPHP3 (nephrocystin 3)
- NPHP4 (nephrocystin 4)
- NPHS1 (NPHS1 adhesion molecule, nephrin)
- NPHS2 (NPHS2 stomatin family member, podocin)
- OCRL (OCRL inositol polyphosphate-5-phosphatase)
- OFD1 (OFD1 centriole and centriolar satellite protein)
- PAX2 (paired box 2)
- PDE6D (phosphodiesterase 6D)
- PHEX (phosphate regulating endopeptidase X-linked)
- PKD1 (polycystin 1, transient receptor potential channel interacting)
- PKD2 (polycystin 2, transient receptor potential cation channel)
- PKHD1 (PKHD1 ciliary IPT domain containing fibrocystin/polyductin)
- PLCE1 (phospholipase C epsilon 1)
- PTPRO (protein tyrosine phosphatase receptor type O)
- REN (renin)
- RET (ret proto-oncogene)
- ROBO2 (roundabout guidance receptor 2)
- RPGRIP1L (RPGRIP1 like)
- SALL1 (spalt like transcription factor 1)
- SCNN1A (sodium channel epithelial 1 subunit alpha)
- SCNN1B (sodium channel epithelial 1 subunit beta)
- SCNN1G (sodium channel epithelial 1 subunit gamma)
